regulation of immunoglobulin mediated immune response
Homo sapiens, Harmonizome dataset GO Biological Process Annotations 2015

Any process that modulates the frequency, rate, or extent of an immunoglobulin mediated immune response. (Gene Ontology, GO_0002889)

Link: http://amigo.geneontology.org/amigo/term/GO:0002889
Set type: biological process

Genes (38):
APLF, BCL6, C3, C4BPA, C4BPB, CD226, CD28, CD40, CLCF1, CR1, EXOSC3, FCER1A, FCER1G, FCER2, FOXJ1, FOXP3, HPX, IFNG, IL10, IL2, IL27RA, IL4, LTA, NDFIP1, NECTIN2,
NOD2, NSD2, PAXIP1, PTPN6, STAT6, SUPT6H, TBX21, TGFB1, THOC1, TNF, TNFSF13, TNFSF4, XCL1
